FAD metabolic process
Saccharomyces cerevisiae S288C, Gene Ontology annotations

The chemical reactions and pathways involving FAD, the oxidized form of flavin adenine dinucleotide.

Identifier: GO:0046443
Synonyms: FAD metabolism; oxidized flavin adenine dinucleotide metabolic process; oxidized flavin adenine dinucleotide metabolism; oxidized flavin-adenine dinucleotide metabolic process; oxidized flavin-adenine dinucleotide metabolism
Parent terms: is a flavin adenine dinucleotide metabolic process
Child terms with annotated genes: FAD biosynthetic process (1)
Aspect: biological process
Evidence codes: IMP mutant phenotype

Genes annotated directly (1):
- OSM1 (fumarate reductase): involved in, IMP PMID:17345583

Further genes annotated to more specific terms (1):
FAD1
